# Extragastrointestinal Gastrointestinal Stromal Tumor

Organism: Homo sapiens
Source: Harmonizome dataset DisGeNET Gene-Disease Associations
Set type: disease
Association: gene-disease associations curated from genetic association studies
Measurement: genetic association by data aggregation from genome-wide association and other genetic association studies

Genes (12):
PRRT2, S100B, PRKCA, ACTB, DES, KIT, ANO1, PRKCB, S100A1, CD34, VIM, PDGFRA

Link: https://www.disgenet.org/browser/0/1/0/C1333500
